# CHROMATIN REMODELING AND TRANSCRIPTIONAL REGULATION 1

Organism: Homo sapiens
Source: Enrichr library CM4AI U2OS Protein Localization Assemblies
Set type: subunits of a protein complex or assembly
Resource: https://cm4ai.org/

Genes (11):
- GTF2IRD1 (GTF2I repeat domain containing 1)
- SLF2 (SMC5/6 complex localization factor 2)
- HDAC3 (histone deacetylase 3)
- CCDC106 (coiled-coil domain containing 106)
- JADE1 (jade family PHD finger 1)
- KANSL1L (KAT8 regulatory NSL complex subunit 1 like)
- NCOR1 (nuclear receptor corepressor 1)
- STK38 (serine/threonine kinase 38)
- FOXJ2 (forkhead box J2)
- PCIF1 (phosphorylated CTD interacting factor 1)
- QSER1 (glutamine and serine rich 1)
